cell migration in diencephalon
Bos taurus, Gene Ontology annotations

The orderly movement of a cell that will reside in the diencephalon.

Identifier: GO:0061381
Parent terms: is a forebrain cell migration; part of diencephalon development
Aspect: biological process
Evidence codes: IEA electronic annotation; ISS sequence or structural similarity

Genes annotated directly (1):
- FOXB1 (forkhead box B1): involved in, ISS; IEA
